Organism: Homo sapiens
Source: Harmonizome dataset GO Biological Process Annotations 2015
Set type: biological process

Genes (9):
CEND1, CTNNA2, DAB1, PHOX2B, PLXNA2, POU4F1, RBFOX2, SEMA4C, ULK1

Gene set: cell migration in hindbrain
The orderly movement of a cell that will reside in the hindbrain. (Gene Ontology, GO_0021535)
Link: http://amigo.geneontology.org/amigo/term/GO:0021535
